Organism: Rattus norvegicus
Source: Rat Genome Database disease ontology annotations
Evidence codes: ISO sequence orthology

Genes annotated directly (1):
- Mtfmt (mitochondrial methionyl-tRNA formyltransferase): ISO from OMIM; ISO from ClinVar PMID:21907147

Disease: combined oxidative phosphorylation deficiency 15
A combined oxidative phosphorylation deficiency that has material basis in homozygous or compound heterozygous mutation] in the MTFMT gene on chromosome 15q22.31.
Identifier: DOID:0111491
Synonyms: COMBINED OXIDATIVE PHOSPHORYLATION DEFECT TYPE 15; COXPD15
Parent terms: is a autosomal recessive disease; is a combined oxidative phosphorylation deficiency
